microRNA set: LDHB
Species: Homo sapiens
Database: miEAA, NPInter precursor

microRNAs (2):
hsa-mir-196a-2 hsa-mir-194-2
